propanoate metabolism
Homo sapiens, Harmonizome dataset KEGG Pathways

The chemical reactions and pathways involving propionate, the anion derived from propionic (propanoic) acid, a carboxylic acid important in the energy metabolism of ruminants. (Gene Ontology, GO_0019541)

Link: http://www.genome.jp/kegg/pathway/hsa/hsa00640.html
Set type: pathway
Association: protein-pathway associations from curated pathways
Measurement: association by literature curation

Genes (33):
LDHC, ALDH2, ALDH6A1, ACACA, LDHA, SUCLA2, ACSS2, PCCA, HADHA, ACAT1, HIBCH, ALDH9A1, ACAT2, LDHAL6A, ACADM, LDHB, ACACB, ALDH1B1, ALDH3A2, MCEE, MLYCD, ABAT, ALDH1A3, ECHS1, SUCLG2,
ACSS1, ALDH7A1, PCCB, SUCLG1, MMUT, ALDH3A1, LDHAL6B, EHHADH
